Gene list: Bronchial Obstruction
Species: Homo sapiens
Database: Harmonizome dataset DisGeNET Gene-Disease Associations
Link: https://www.disgenet.org/browser/0/1/0/C0221725
Set type: disease
Association: gene-disease associations curated from genetic association studies
Measurement: genetic association by data aggregation from genome-wide association and other genetic association studies

Genes (8):
CD14, CLPTM1L, FEV, CXCL8, IL10, TERT, MT-CO2, PTGS2
